GO term: thioredoxin-dependent peroxiredoxin activity
Species: Pseudomonas aeruginosa PAO1
Database: Gene Ontology annotations
Description: Catalysis of the reaction: [thioredoxin]-dithiol + a hydroperoxide = [thioredoxin]-disulfide + an alcohol + H2O.
Identifier: GO:0140824
Parent terms: is a peroxiredoxin activity
Child terms with annotated genes: thioredoxin peroxidase activity (5)
Aspect: molecular function
Evidence codes: IEA electronic annotation

Genes annotated directly (2):
- bcp (bacterioferritin comigratory protein): enables, IEA
- tpx (2-Cys peroxiredoxin): enables, IEA

Further genes annotated to more specific terms (3):
- ahpC (alkyl hydroperoxide reductase)
- PA0848 (alkyl hydroperoxide reductase)
- PA3529 (peroxidase)
